GO term: UDP-sugar diphosphatase activity
Species: Escherichia coli K-12
Database: Gene Ontology annotations
Description: Catalysis of the reaction: UDP-sugar + H2O = UMP + sugar 1-phosphate.
Identifier: GO:0008768
Parent terms: is a pyrophosphatase activity
Aspect: molecular function
Evidence codes: IBA biological aspect of ancestor; IDA direct assay; IEA electronic annotation

Genes annotated directly (1):
- ushA (5'-nucleotidase/UDP-sugar hydrolase): enables, IDA PMID:5337593; IEA; IBA
